# PMC6103977-12864 2018 4982 MOESM3 ESM.xlsx-TableS4 Proteins Netw DOWN S1 a-Unnamed 8

Organism: Homo sapiens
Source: Enrichr library Rummagene signatures
Set type: gene sets mined from supplementary tables of open-access papers
Resource: https://rummagene.com/

Labelled down (35):
A2M, ACE, ACO1, AHNAK, ANO6, ANPEP, ATP2B2, CAD, CLTC, COPA, CPD, CPNE3, DNAH5, DYNC1H1, ENPP3, EPRS1, GPRC5C, GSN, IQGAP1, IQGAP2, MVP, MYH9, MYO6, NUCLEOLIN, PKHD1L1,
PPP1R16A, PROM1, PROM2, PYGL, SCAMP4, SLC44A4, UBA1, UBR4, USO1, USP9X

Study: PMC6103977
